Gene list: PMC2080907__F8
Species: Homo sapiens
Database: Harmonizome dataset PFOCR Pathway Figure Associations 2024
Description: Myc and Ca2+signaling events downstream of the pre-BCR/BCR (Pathway Figure Optical Character Recognition, )
Study: PMC2080907
Link: https://pfocr.wikipathways.org/figures/PMC2080907__F8.html
Set type: pathway
Association: protein-pathway associations extracted from figures in published literature
Measurement: association by literature curation

Genes (11):
- IGH (immunoglobulin heavy locus)
- BTK (Bruton tyrosine kinase)
- SYK (spleen associated tyrosine kinase)
- PLCG2 (phospholipase C gamma 2)
- BCR (BCR activator of RhoGEF and GTPase)
- BLK (BLK proto-oncogene, Src family tyrosine kinase)
- BIK (BCL2 interacting killer)
- FYN (FYN proto-oncogene, Src family tyrosine kinase)
- TEC (tec protein tyrosine kinase)
- MYC (MYC proto-oncogene, bHLH transcription factor)
- LYN (LYN proto-oncogene, Src family tyrosine kinase)
